abnormal microtubule dynamics during vegetative growth
Schizosaccharomyces pombe, PomBase single-locus phenotype annotations

A  microtubule cytoskeleton organization phenotype observed in the vegetative growth phase of the life cycle in which microtubule growth (polymerization), catastrophe (the transition from growth to shrinkage), shrinkage (depolymerization), or rescue (the transition from shrinkage to growth) is abnormal.

Identifier: FYPO:0000901
Parent terms: is a abnormal microtubule cytoskeleton organization during vegetative growth
Child terms with annotated genes: abnormal microtubule depolymerization during vegetative growth (26); abnormal microtubule polymerization during vegetative growth (13); abnormal duration of microtubule growth event (6); abnormal microtubule rescue (1); dynamic microtubule minus ends in interphase bundles (1)

Genes whose perturbation gives this phenotype (1):
- mal3 (microtubule-binding protein Mal3): mal3-GFP (fusion_or_chimera, Not assayed or wild type, microscopy) PMID:15062095

Further genes annotated to more specific terms (30):
- alp14 (microtubule polymerase alp14)
- alp4 (gamma tubulin complex GCP2 subunit Alp4)
- arp1 (centractin family actin-like protein Arp1)
- ase1 (antiparallel microtubule cross-linking factor Ase1)
- ask1 (DASH complex subunit Ask1)
- asp1 (inositol hexakisphosphate kinase/inositol pyrophosphate synthase)
- atb2 (tubulin alpha 2)
- csi2 (protein Csi2)
- dam1 (DASH complex subunit Dam1)
- dhc1 (dynein heavy chain, minus-end directed microtubule motor Dhc1)
- dis1 (TOG/XMAP215 microtubule plus end tracking polymerase Dis1)
- dnm1 (dynamin-related GTPase Dnm1)
- gtb1 (gamma-tubulin)
- jnm1 (dynactin complex subunit dynamitin)
- klp2 (kinesin-14 family minus-end directed microtubule motor Klp2)
- klp5 (kinesin-8 family plus-end directed microtubule motor Klp5)
- klp6 (kinesin-8 family plus-end directed microtubule motor Klp6)
- klp8 (kinesin-like protein Klp8)
- les1 (nuclear bridge Ish domain protein Les1)
- mmb1 (mitochondrial microtubule binder Mmb1)
- mto1 (gamma tubulin complex linker Mto1)
- mug5 (protein mug5)
- nda3 (beta-1 tubulin)
- nem1 (Nem1-Spo7 phosphatase complex catalytic subunit Nem1)
- peg1 (CLASP family microtubule-associated protein)
- pka1 (cAMP-dependent protein kinase catalytic subunit Pka1)
- rgf1 (RhoGEF family guanine nucleotide exchange factor Rgf1)
- rqc2 (ribosome quality control complex subunit Rqc2)
- tea2 (kinesin family plus-end directed microtubule motor Tea2)
- tip1 (CLIP170 family protein Tip1)
